# GPR25 IDG GPCR ARCHS4 coexpression

Organism: Homo sapiens
Source: Enrichr library ARCHS4 IDG Coexp
Set type: genes whose expression correlates most with the named gene across public RNA-seq samples
Resource: http://amp.pharm.mssm.edu/archs4

Genes (299):
RP11-241J12.3, GIMAP6, TRBV6-1, FUOM, ANAPC10, IL10RA, LRRC25, GRK2, FMNL1, NFAM1, VSIR, DNAJA1, TEP1, TIGIT, NPM1P47, RPL5P4, INTS12, ARHGAP9, XRCC6P5, RAC2, CDC42P3, CCDC88B, RASGRP2, VASP, C17orf75,
TRBV5-4, GIMAP5, CD3E, RASGRP1, RP11-451M19.2, RP11-345K20.2, TRADD, SPI1, SLAMF1, DEF6, HCLS1, RP11-552O4.2, CD5, TMC8, SP110, RPS6KA1, PSME2, SLC25A28, LSP1, RP5-1173I20.1, GMIP, HNRNPA1P28, RAD17, SPATA24, RP11-395L14.17,
RP11-355K23B.1, TRDV2, NUP88, MTND4P23, RELB, TAP1, BTF3P5, CYLD, HSPD1P7, GIMAP7, NPM1P45, FOXP3, LRCH4, SAMD9L, PBXIP1, ZC3H12D, HLA-A, PRDX1P1, CCND3, TAGLN2, ITK, TNFRSF4, RP11-885L14.1, CNTD1, ZBTB7B,
GRAP, MYO1G, PRDX2P4, TRBV24-1, MECR, PPME1, TRAV20, HSPD1P2, SH2D2A, PPM1M, SELL, RP11-134K1.2, PTPN6, SIPA1, FASTKD5, HSPA8P7, NPM1P10, MGMT, CD28, TRAV10, ZNF276, SUN2, RP11-14K2.1, HLA-C, RNF166,
KNOP1P4, IKBKG, RPL18P11, PARP10, ACAP1, ARHGEF1, MADD, MOB3A, LIMD2, CSK, SMAP2, AC097711.1, CYTH1, TGFB1, PGM2L1, CTC-232P5.4, KLF2, PHACTR4, PRKD2, CD37, HSPA8, TWF2, BTN3A1, ANKRD26P4, RFPL3S,
WDR11, BIRC3, CYBC1, PPP1R10, AC105342.1, RP3-469D22.1, PIK3IP1, RP1-241P17.4, ST13P12, GIMAP1-GIMAP5, IL2RG, ZBP1, TBC1D10C, SLC2A3P4, RP11-401N16.2, SPSB2, R3HDM4, CORO7, ZMYM2, SYTL1, RPS26P52, RP11-638I2.10, CCR7, RNF216P1, DHRS7B,
GAPDHP37, FAS, ICAM3, RPL30P2, APBA3, DPEP2, AC083873.4, CCDC137, HNRNPA3P3, CCT7P1, RP11-404P21.8, LIME1, GIMAP2, RP11-134E15.2, P2RX5, HSPA8P4, CCT4P1, CD247, MED26, AC016716.1, CYTH4, RP11-399N22.3, AC006538.4, ABHD16A, AKR1B1P1,
IL27RA, RASGRP4, RP11-134K13.2, WAS, SH3BP1, ARHGAP30, NR3C1, NLRC5, VPS26BP1, POP4, RPL23AP90, RPL21P121, RPL7AP25, FGD3, PTMAP4, EFHD2, MAP2K3, TRBV6-5, ABCA7, ZAP70, BTN3A3, RP11-288C17.1, SLC25A5P4, U40455.1, ARHGAP45,
PIK3CD, RP3-452M16.1, ARHGAP4, DNAJA1P3, GBP7, ALG6, RNASET2, HSPA8P16, HELB, TMEM71, GAPDHP31, DCAF13P3, WIPF1, TRAV23DV6, APBB1IP, RP11-481E4.1, XPO6, SCAMP3, AKNA, TRAV13-2, RGS19, HEMK2, DENND1C, ADGRE5, NOL10,
ZBTB32, RPS26P35, TMC6, SEMA4D, CD6, RPS5P3, SEPTIN1, RP11-697N18.3, EIF4E3, MON1A, HNRNPA1P46, B2M, RASSF5, MYO1F, GMPR2, MTND2P8, HNRNPA3P8, CDC42SE1, URGCP-MRPS24, RPL31P33, PARS2, RPL13AP, CCT7P2, RASAL3, GPSM3,
NAT1, HLA-B, TRAV38-2DV8, PSTPIP1, ADAM8, SP140, UBE2B, CORO1A, TUBBP2, RP11-472I20.6, JAK3, HNRNPA1P56, GAPDHP23, RP1-232L22__B.1, GAPDHP20, IPCEF1, GIMAP1, RPA2, S1PR4, CCR6, CLNS1AP1, TRBV3-1, MTX2, AKR1B1P7, ABT1,
CNN2, BATF3, IRF9, RP11-382N13.1, GRK6, LY75, SHKBP1, RP11-573G6.2, PHB1P12, SIRPD, HLA-E, SLAMF6, RNPEPL1, ZBTB14, SNRPGP5, AC083899.3, AAMP, RNF10, ABTB1, HLA-K, PMPCAP1, NCF1, SELPLG, RGS14
